# response to nickel cation

Organism: Escherichia coli K-12
Source: Gene Ontology annotations
Aspect: biological process
Evidence codes: IBA biological aspect of ancestor; IEA electronic annotation; IEP expression pattern; IMP mutant phenotype

Any process that results in a change in state or activity of a cell or an organism (in terms of movement, secretion, enzyme production, gene expression, etc.) as a result of a nickel cation stimulus.

Genes annotated directly (3):
- nikR (DNA-binding transcriptional repressor NikR): involved in, IEA
- rcnA (Ni(2(+))/Co(2(+)) exporter): involved in, IEP PMID:15805538; IEP PMID:21040754; IBA
- rcnB (periplasmic protein involved in Ni/Co export): acts upstream of or within, IEP PMID:21665978; IMP PMID:21665978

Further genes annotated to more specific terms (1):
- nfeF (NADPH-dependent Fe(3(+))-chelate reductase)

Identifier: GO:0010045
Synonyms: response to nickel
Parent terms: is a response to metal ion
Child terms with annotated genes: cellular response to nickel ion (1)
